Organism: Caenorhabditis elegans
Source: Alliance of Genome Resources curated wild-type expression

Genes expressed here (4):
- ife-1 (Eukaryotic translation initiation factor 4E-1;eIF-4F 25 kDa subunit): (all stages Ce, expression assay) PMID:32079657
- set-17 (Histone-lysine N-methyltransferase set-17): (L4 larva Ce, in situ reporter) PMID:29702639; (adult Ce, in situ reporter) PMID:29702639
- spe-15 (Myosin VI cargo binding domain-containing protein;Myosin motor domain-containing protein): (Nematoda Life Stage, expression assay) PMID:30990821
- vbh-1 (RNA helicase): (Nematoda Life Stage, immunohistochemistry) PMID:17868112

Structure: primary spermatocyte
A diploid immature germ cell which forms in the gonad when a spermatogonial stem cell buds off from the rachis to form a single cell that quickly enters metaphase I and divides to form secondary spermatocytes attached to a residual body.
Identifier: WBbt:0008591
Parent terms: is a spermatocyte
